GO term: cellular response to nutrient
Species: Macaca mulatta
Database: Gene Ontology annotations
Description: Any process that results in a change in state or activity of a cell (in terms of movement, secretion, enzyme production, gene expression, etc.) as a result of a nutrient stimulus.
Identifier: GO:0031670
Parent terms: is a response to nutrient; is a cellular response to nutrient levels; is a cellular response to chemical stimulus
Child terms with annotated genes: carbon catabolite regulation of transcription (1); cellular response to methionine (4); cellular response to vitamin (10)
Aspect: biological process
Evidence codes: IEA electronic annotation

Genes annotated directly: involved in, IEA (7):
CSNK1A1, LOC709988, LPL, MTOR, PDK2, PLD1, RPS6KB1

Further genes annotated to more specific terms (14):
- CDON (cell adhesion associated, oncogene regulated)
- CYP27B1 (cytochrome P450 family 27 subfamily B member 1)
- FES (FES proto-oncogene, tyrosine kinase)
- FOLR1 (folate receptor alpha)
- FOLR2 (folate receptor beta)
- GAS6 (growth arrest specific 6)
- MAT2A (methionine adenosyltransferase 2A)
- NCOA1 (nuclear receptor coactivator 1)
- NCOA3 (nuclear receptor coactivator 3)
- POSTN (periostin)
- PRMT1 (protein arginine methyltransferase 1)
- SAMTOR (S-adenosylmethionine sensor upstream of mTORC1)
- SFRP1 (secreted frizzled related protein 1)
- VDR (vitamin D receptor)
